Organism: Homo sapiens
Source: Harmonizome dataset HMDB Metabolites of Enzymes
Set type: metabolite
Association: protein-metabolite associations by manual literature curation
Measurement: association by literature curation

Genes (7):
- CHRM1 (cholinergic receptor muscarinic 1)
- CHRM2 (cholinergic receptor muscarinic 2)
- CHRM3 (cholinergic receptor muscarinic 3)
- HRH1 (histamine receptor H1)
- HTR2A (5-hydroxytryptamine receptor 2A)
- HTR2C (5-hydroxytryptamine receptor 2C)
- UGT1A3 (UDP glucuronosyltransferase family 1 member A3)

Set: Cyproheptadine
The product resulting from the formal oxidative coupling of position 5 of 5H-dibenzo[a,d]cycloheptene with position 4 of 1-methylpiperidine resulting in the formation of a double bond between the two fragments. It is a sedating antihistamine with antimuscarinic and calcium-channel blocking actions. It is used (particularly as the hydrochloride sesquihydrate) for the relief of allergic conditions including rhinitis, conjunctivitis due to inhalant allergens and foods, urticaria and angioedema, and in pruritic skin disorders. Unlike other antihistamines, it is also a seratonin receptor antagonist, making it useful in conditions such as vascular headache and anorexia. (Chemical Entities of Biological Interest Ontology, CHEBI_4046)
Link: http://www.hmdb.ca/metabolites/HMDB14578
